# B cell receptor apoptotic signaling pathway

Organism: Mus musculus
Source: Gene Ontology annotations
Aspect: biological process
Evidence codes: IDA direct assay; IEA electronic annotation; ISO sequence orthology

An extrinsic apoptotic signaling pathway initiated by the cross-linking of an antigen receptor on a B cell.

Genes annotated directly (2):
- Nfkbiz (nuclear factor of kappa light polypeptide gene enhancer in B cells inhibitor, zeta): involved in, IDA PMID:23728777
- Bax (BCL2-associated X protein): involved in, IEA; ISO

Identifier: GO:1990117
Synonyms: B cell receptor extrinsic apoptotic signaling pathway
Parent terms: is a B cell receptor signaling pathway; is a extrinsic apoptotic signaling pathway; part of B cell apoptotic process
